GO term: positive regulation of cell-matrix adhesion
Species: Rattus norvegicus
Database: Gene Ontology annotations
Description: Any process that activates or increases the rate or extent of cell adhesion to an extracellular matrix.
Identifier: GO:0001954
Synonyms: up regulation of cell-matrix adhesion; up-regulation of cell-matrix adhesion; upregulation of cell-matrix adhesion
Parent terms: is a regulation of cell-matrix adhesion; is a positive regulation of cell-substrate adhesion
Regulates: positively regulates cell-matrix adhesion
Child terms with annotated genes: positive regulation of focal adhesion assembly (32); positive regulation of endothelial cell-matrix adhesion (6); positive regulation of smooth muscle cell-matrix adhesion (3)
Aspect: biological process
Evidence codes: IDA direct assay; IEA electronic annotation; IMP mutant phenotype; ISO sequence orthology; ISS sequence or structural similarity

Genes annotated directly (7):
- Cib1 (calcium and integrin binding 1): involved in, ISS; ISO
- Dag1 (dystroglycan 1): involved in, IMP PMID:9153251
- Disc1 (DISC1 scaffold protein): involved in, IMP PMID:20479754
- Fut1 (fucosyltransferase 1): involved in, ISS; ISO
- Ilk (integrin-linked kinase): involved in, IMP PMID:18535176
- Ptk2b (protein tyrosine kinase 2 beta): involved in, ISS; ISO
- Trem1 (triggering receptor expressed on myeloid cells 1): involved in, IDA PMID:29331667; IMP PMID:29331667

Genes annotated directly: involved in, IEA; ISO (6):
Ptprj, Cdk6, Ccl28, Dmd, Epha1, Fermt1

Genes annotated directly: involved in, ISO (13):
Ccl21 Ccl25 Cd36 Cd36l1 Cd3e Cdh13 Gsk3b Hpse Jup LOC134486712 Plekha2 Skap1 Utrn

Genes annotated directly: acts upstream of or within, ISO (7):
Cripto Csf1 Emp2 Epb41l5 Itgb3 Ninj1 Vegfc

Further genes annotated to more specific terms (38):
- Smad3 (SMAD family member 3)
- Col16a1 (collagen type XVI alpha 1 chain)
- Tek (TEK receptor tyrosine kinase)
- Poldip2 (DNA polymerase delta interacting protein 2)
- Vegfa (vascular endothelial growth factor A)
- Iqgap1 (IQ motif containing GTPase activating protein 1)
- Cfl1 (cofilin 1)
- Abl1 (ABL proto-oncogene 1, non-receptor tyrosine kinase)
- Dicer1 (dicer 1 ribonuclease III)
- Ptpn11 (protein tyrosine phosphatase, non-receptor type 11)
- Wnt4 (Wnt family member 4)
- Itgb1bp1 (integrin subunit beta 1 binding protein 1)
- Plpp3 (phospholipid phosphatase 3)
- Rin2 (Ras and Rab interactor 2)
- Sdc4 (syndecan 4)
- Fmn1 (formin 1)
- Kdr (kinase insert domain receptor)
- Enpp2 (ectonucleotide pyrophosphatase/phosphodiesterase 2)
- Pcsk5 (proprotein convertase subtilisin/kexin type 5)
- Thy1 (Thy-1 cell surface antigen)
- Ppm1f (protein phosphatase, Mg2+/Mn2+ dependent, 1F)
- Tsc1 (TSC complex subunit 1)
- Myoc (myocilin)
- Cttn (cortactin)
- Map4k4 (mitogen-activated protein kinase kinase kinase kinase 4)
- Hrg (histidine-rich glycoprotein)
- Efemp2 (EGF-like fibulin extracellular matrix protein 2)
- Myh9 (myosin, heavy chain 9)
- Rock1 (Rho-associated coiled-coil containing protein kinase 1)
- Rac1 (Rac family small GTPase 1)
- Prkcz (protein kinase C, zeta)
- S100a10 (S100 calcium binding protein A10)
- Ankrd28 (ankyrin repeat domain 28)
- Hrgl1 (histidine-rich glycoprotein like 1)
- Gfus (GDP-L-fucose synthase)
- Fermt2 (FERM domain containing kindlin 2)
- Rras (RAS related)
- Nrp1 (neuropilin 1)
